Organism: Homo sapiens
Source: DisGeNET, all sources
Class: Sign or Symptom

Score below 0.1, mostly text-mined (6):
- FOXL2 (forkhead box L2)
- APOB (apolipoprotein B)
- APOE (apolipoprotein E)
- DSG3 (desmoglein 3)
- KITLG (KIT ligand)
- PLXNA3 (plexin A3)

Disease: eyelids (symptom)
UMLS: C2239120
